GO term: peroxisome
Species: Sus scrofa
Database: Gene Ontology annotations
Description: A small organelle enclosed by a single membrane, and found in most eukaryotic cells. Contains peroxidases and other enzymes involved in a variety of metabolic processes including free radical detoxification, lipid catabolism and biosynthesis, and hydrogen peroxide metabolism.
Identifier: GO:0005777
Parent terms: is a microbody
Child terms with annotated genes: peroxisomal membrane (37); peroxisomal matrix (20)
Aspect: cellular component
Evidence codes: IBA biological aspect of ancestor; IDA direct assay; IEA electronic annotation; ISS sequence or structural similarity

Genes annotated directly (6):
- DAO (D-amino acid oxidase): located in, ISS
- DHRS4 (dehydrogenase/reductase 4): is active in, IBA | located in, IDA PMID:12604222; IDA PMID:18334214; IEA
- URAD (ureidoimidazoline (2-oxo-4-hydroxy-4-carboxy-5-) decarboxylase): is active in, IBA; IEA | located in, IEA
- MYO5A (myosin VA): colocalizes with, IEA
- DDO (D-aspartate oxidase): located in, IDA PMID:20819121; IDA PMID:20976510; IEA
- EPHX2 (epoxide hydrolase 2): located in, IEA | is active in, IBA

Genes annotated directly: located in, IEA (46):
MARF1 ABCD2 IDH2 ABCD3 DEPP1 FAR2 FIS1 PEX6 KCNIP4 PEX11A RIDA MLYCD MTARC2 ECI2 ACAD11 PTGR3 HAO2 HAO1 PEX11G HSDL2 PEX3 PEX1 ACOX3 ABCD1 MUL1
GSTK1 ECH1 PEX14 AGPS PNPLA8 PEX7 PEX12 GNPAT NOS2 FAR1 F1S6P3 XDH PEX11B ABCD4 PEX16 STING1 ACOT8 ACAA1 PEX19 FGD4 MVK

Genes annotated directly: is active in, IBA | located in, IEA (25):
ACOX1, ACOX2, ACOXL, AGXT, BAAT, CAT, CRAT, CROT, DECR2, EHHADH, HACL1, HSD17B4, LACC1, LOC100625049, LONP2, MFF, NUDT12, NUDT7, PECR, PHYH, PRDX5, SOD1, SZT2, TYSND1, UOX

Genes annotated directly: is active in, IBA (10):
- A0A286ZVQ0
- A0A287ASH7
- ACOT6 (acyl-CoA thioesterase 6)
- CCDC33 (coiled-coil domain containing 33)
- IDH1 (isocitrate dehydrogenase (NADP(+)) 1)
- LOC100515185 (acyl-coenzyme A amino acid N-acyltransferase 2)
- LOC100515508
- NUDT17 (nudix hydrolase 17)
- PIK3C3 (phosphatidylinositol 3-kinase catalytic subunit type 3)
- PIPOX (pipecolic acid and sarcosine oxidase)

Shown not to apply (1):
- PMVK (phosphomevalonate kinase): located in, ISS

Further genes annotated to more specific terms (19):
- ACBD5 (acyl-CoA binding domain containing 5)
- ATAD1 (ATPase family AAA domain containing 1)
- ATM (ATM serine/threonine kinase)
- DHRS7B (dehydrogenase/reductase 7B)
- HMGCR (3-hydroxy-3-methylglutaryl-CoA reductase)
- IDE (insulin degrading enzyme)
- MAVS (mitochondrial antiviral signaling protein)
- NBR1 (NBR1 autophagy cargo receptor)
- PEX10 (peroxisomal biogenesis factor 10)
- PEX2 (peroxisomal biogenesis factor 2)
- PEX26 (peroxisomal biogenesis factor 26)
- PEX5 (peroxisomal biogenesis factor 5)
- PJVK (pejvakin)
- PXMP2 (peroxisomal membrane protein 2)
- RAB8B (RAB8B, member RAS oncogene family)
- SLC25A17 (solute carrier family 25 member 17)
- SYT7 (synaptotagmin 7)
- TMEM35A (transmembrane protein 35A)
- TRIM37 (tripartite motif containing 37)
